Organism: Drosophila melanogaster
Source: Alliance of Genome Resources disease annotations
Evidence codes: IEA electronic annotation

Associated genes (1):
- niki (nimA-like kinase): implicated via orthology, IEA based on NEK8 (Hsa), Nek8 (Rno)

Disease: nephronophthisis 9
A nephronophthisis that has material basis in homozygous mutation in the NEK8 gene on chromosome 17q11.
Identifier: DOID:0111120
Synonyms: NPHP9
Parent terms: is a nephronophthisis
